# Epithelial stem cell, Intestine

Organism: Mus musculus
Source: CellMarker 2.0
Tissue: Intestine
Condition: normal

Marker genes (6):
- Ascl2 (achaete-scute family bHLH transcription factor 2): experiment (PMID 30886411)
- Lgr5 (leucine rich repeat containing G protein coupled receptor 5): experiment (PMID 30886411, 34358453)
- Axin2 (axin 2): experiment (PMID 30886411)
- Gkn3 (gastrokine 3): experiment (PMID 30886411)
- Olfm4 (olfactomedin 4): experiment (PMID 30886411)
- Slc12a2 (solute carrier family 12, member 2): experiment (PMID 30886411)

Cell Ontology: CL:0000034
Papers: Scalable analysis of cell-type composition from single-cell transcriptomics using deep recurrent learning. Nature methods 2019 (PMID 30886411) | Troy/Tnfrsf19 marks epidermal cells that govern interfollicular epidermal renewal and cornification. Stem cell reports 2021 (PMID 34358453)
